PMC2793049__F2
Homo sapiens, Harmonizome dataset PFOCR Pathway Figure Associations 2024

Leptin signaling and leptin resistance (Pathway Figure Optical Character Recognition, )

Study: PMC2793049
Link: https://pfocr.wikipathways.org/figures/PMC2793049__F2.html
Set type: pathway
Association: protein-pathway associations extracted from figures in published literature
Measurement: association by literature curation

Genes (8):
- JAK2 (Janus kinase 2)
- MTOR (mechanistic target of rapamycin kinase)
- SH2B1 (SH2B adaptor protein 1)
- SOCS3 (suppressor of cytokine signaling 3)
- SRC (SRC proto-oncogene, non-receptor tyrosine kinase)
- STAT3 (signal transducer and activator of transcription 3)
- TSC1 (TSC complex subunit 1)
- TSC2 (TSC complex subunit 2)
